Organism: Aspergillus nidulans FGSC A4
Source: Gene Ontology annotations
Aspect: biological process
Evidence codes: IBA biological aspect of ancestor

Genes annotated directly (1):
- ANIA_08444 (glycosyltransferase family 2 protein celA): involved in, IBA

GO term: cellulose biosynthetic process
The chemical reactions and pathways resulting in the formation of cellulose, a linear beta1-4 glucan of molecular mass 50-400 kDa with the pyranose units in the -4C1 conformation.
Identifier: GO:0030244
Synonyms: cellulose anabolism; cellulose biosynthesis; cellulose formation; cellulose synthesis
Parent terms: is a cellulose metabolic process; is a beta-glucan biosynthetic process
